microRNA set: Formation of apoptosome
Species: Homo sapiens
Database: miEAA, miRPathDB Reactome mature

microRNAs (11):
hsa-miR-143-3p, hsa-miR-216b-5p, hsa-miR-2861, hsa-miR-34a-5p, hsa-miR-4643, hsa-miR-494-3p, hsa-miR-550a-3p, hsa-miR-555, hsa-miR-564, hsa-miR-584-5p, hsa-miR-9-3p
